cardiofaciocutaneous syndrome 2
Xenopus tropicalis, Alliance of Genome Resources disease annotations

A cardiofaciocutaneous syndrome that has material basis in heterozygous mutation in the KRAS gene on chromosome 12p12.1.

Identifier: DOID:0111461
Synonyms: CFC2
Parent terms: is a autosomal dominant disease; is a cardiofaciocutaneous syndrome
Evidence codes: IEA electronic annotation

Associated genes (1):
- kras (KRAS proto-oncogene, GTPase): implicated via orthology, IEA based on KRAS (Hsa)
